# NPAS2 (neuronal PAS domain protein 2)

Organism: Homo sapiens
Source: ChEA3 tissue library, hematopoietic
Content: genes co-expressed with the factor in samples of this tissue

Co-expressed genes (300):
SPEG COL6A2 DPYSL3 ITGA3 COL6A3 LOXL1 FOXQ1 LCE1B TERT MMP2 LCE1F COL7A1 COL13A1 ATOH8 STX1A COL6A1 PRRX2 PCOLCE IFI6 DCBLD2 LCE1E SRPX TUBB3 SSC5D STC2
NQO1 FOXC2 TNS2 CA12 HTRA1 RP1-52J10.9 FKBP10 ANGPTL2 DNER MXRA8 ABLIM3 CHPF GPR39 NIBAN2 SERINC2 COL16A1 MAGEC2 VASN CTB-60B18.15 P3H3 LTBP3 RP11-100G15.7 LAMB1 TMEM158 RP11-144A16.5
SDR42E1P1 HAS1 MMP14 KPRP RP11-481L19.2 GLIS1 STC1 ZP3RP NTM AKR1B1 IGFBP4 RCN3 TEX13B DMWD HMGA2 SNED1 LCE1D ADRA1B CLMP AC009237.16 SORBS2 IRS1 LAMC1 OR10J6P ABCC3
PAPPA MCAM PCDHGA2 NTNG1 IQCJ-SCHIP1 LIMK1 MRGPRF GNA11 AL353662.1 LAMA4 OSMR ITGB5 FN1 SMOC1 CDH20 SOX9 GAS6 PTGES WNT5A C10orf62 SAMD5 PYGB ITGA11 MOGAT3 FHOD3
ANGPTL4 OLA1P2 BMPR1A RP11-45H22.2 EMILIN1 PLXNA3 PCDHGA4 DRAXIN PAMR1 PLA2G4C PLXDC1 ABCA8 RP11-395E19.4 TCF23 MT2A IRX2-DT USHBP1 SLC1A1 ITGA2 ZBTB45P2 EML1 CERCAM CAMK2B LCE1C AGRN
DKK3 DACT3 RIMS2 WLS LARP6 HSPE1P21 CPT1C HAP1 APOC3 IGFBP6 PLPP2 HMGB1P39 ARPIN PROM2 IGF2BP3 CAVIN3 UCN2 ARHGEF4 ADAMTS5 OPRD1 RP11-740C1.2 GGT6 TGFBI FZD8 PLIN5
CHST6 TYRO3 OPA3 AC009518.3 PDE4C ZNF843 C3 EPS8 RP11-366N18.2 TPM2 CEP170B FITM2 SLC29A4 GTF2IRD1 CA5A NPFFR1 RPLP0P2 SSTR2 FAM20C SYNPO2L BCL2L14 FBN1 MARVELD3 PCBP4 HRCT1
CCDC40 MOV10L1 SLITRK2 PAPPA2 RP3-499B10.3 NT5E FBXL8 CD151 MORN3 PRKN FJX1 FBLIM1 NRXN3 LRP1 SCAMP4 ENG SCRG1 SECTM1 P2RX5-TAX1BP3 P3H4 SLC28A2 COLEC12 MOBP SERPINE2 RPS6P20
FBXO27 ZBTB8B TSPAN10 RP11-809N15.3 CARD10 RP11-1292F20.1 TMEM119 MYPN SLC1A6 ANKS1B C5AR2 SEMA3F OTUD7B DDX25 LCE2C MAS1 KIAA1549L PRSS27 CIDEC TLCD2 HAMP ADAMTS15 FIBIN PCDHB1 RP11-760D2.10
CCBE1 PGBD5 S1PR3 PLEKHG5 TSLIG3C GLB1L3 MRC2 FARP1 SH3PXD2B TWIST2 RP11-805L22.2 SHH TMEM130 MRPS17P1 RBM22P2 HSD17B2 SLC25A16 KSR2 CD276 CCR4 IFNWP2 CYP27C1 ZNF462 SH2D3A DNAJC5B
SHISA2 ALDH7A1 SCN3B ZNF382 FAM9B RP11-382D8.5 AC073065.3 KAZALD1 AP4S1 PDE7B AC016712.1 CREB3L1 SLC24A2 PIGR COL1A2 MYH7B RP1-202I21.3 AC010154.2 ST8SIA1 RP11-564H18.1 TACC2 CTB-147N14.7 DENND2A RP11-75A5.1 ADAMTS4
RP11-529J17.5 CYP3A137P IGHVII-62-1 RP11-17E15.1 FXYD6P3 RP11-627K11.5 AC005042.1 AC006499.9 AC007322.5 AC008622.1 AC008641.1 AC011380.1 AC012363.1 AC016734.1 AC018902.1 AC022210.1 AC026449.1 AC055866.1 AC069499.1 AC073130.2 AC091304.1 AC098784.1 AC104581.1 AC105009.1 AC126407.1
